Organism: Candida dubliniensis CD36
Source: Gene Ontology annotations
Aspect: molecular function
Evidence codes: IEA electronic annotation

Genes annotated directly: enables, IEA (28):
- ERG1 (squalene monooxygenase)
- CD36_85770 (uncharacterized protein)
- CD36_23600 (tRNA dihydrouridine synthase)
- CD36_22100 (uncharacterized protein)
- CD36_17170 (tRNA dihydrouridine synthase)
- FMO1 (Fmo1p)
- CD36_34410 (uncharacterized protein)
- DLD2 (D-lactate dehydrogenase)
- DLD1 (Dld1p)
- AIP2 (D-lactate dehydrogenase)
- PXP2 (Pxp2p)
- CD36_32890 (uncharacterized protein)
- CD36_65470 (uncharacterized protein)
- GLT1 (glutamate synthase (NADH))
- ALO1 (D-arabinono-1,4-lactone oxidase)
- SDH12 (Sdh12p)
- CD36_01120 (N,N-dimethylaniline monooxygenase)
- LPD1 (dihydrolipoyl dehydrogenase)
- COQ6 (putative N,N-dimethylaniline monooxygenase)
- CD36_00560 (uncharacterized protein)
- SSP96 (Ssp96p)
- GLR1 (glutathione-disulfide reductase)
- POX1 (Pox1p)
- CD36_18330 (flavin-containing monooxygenase)
- POX1-3 (acyl-CoA oxidase)
- SMM1 (Smm1p)
- DUS4 (tRNA dihydrouridine synthase)
- MTO1 (tRNA modification protein)

Further genes annotated to more specific terms (8):
ARH2, BNA4, CD36_33480, CD36_33600, DAO1, DAO2, ERO1, IFG3

GO term: flavin adenine dinucleotide binding
Binding to FAD, flavin-adenine dinucleotide, the coenzyme or the prosthetic group of various flavoprotein oxidoreductase enzymes, in either the oxidized form, FAD, or the reduced form, FADH2.
Identifier: GO:0050660
Synonyms: FAD or FADH2 binding; flavine-adenine dinucleotide binding
Parent terms: is a nucleotide binding; is a anion binding
Child terms with annotated genes: FAD binding (13)
